PMC7010021-LSA-2019-00576 TableS2.xlsx-Supplmental Table 2-Table S2 Gene List Whose Expression Level Is Reduced In PERK-deficient HEK293 Cells Under OXPHOS Condition EIF2AK3
Homo sapiens, Enrichr library Rummagene kinases

Study: PMC7010021
Set type: gene sets mined from supplementary tables of open-access papers
Resource: https://rummagene.com/

Genes (557):
AAMDC, ABRACL, ACOT9, ACTA2, ADA, ADAP1, AK1, ALKBH6, ALYREF, ANAPC11, ANKRD1, ANTKMT, AP2S1, APOBEC3B, APOBEC3D, APOBEC3F, APOBEC3G, APOBEC3H, ARF5, ARFRP1, ARHGDIG, ARL3, ARL4D, ARPC1B, ARPC2,
ARPC3, AS3MT, ATOX1, ATP5F1D, ATP5F1E, ATP5F1EP2, ATP5ME, ATP5MK, ATP5PD, ATP6V0E1, AURKAIP1, AVPI1, BAMBI, BASP1, BAX, BCAM, BCL2L2, BCL7C, BEX3, BGLAP, BLOC1S1, BLOC1S2, BLVRA, BORCS7, BRICD5,
BST2, BTF3, BTG2, CALY, CAMK2N1, CAPN12, CARD19, CAV1, CAVIN1, CCDC106, CCDC112, CCDC167, CCDC34, CCDC85B, CCM2, CD151, CD59, CD63, CD9, CDC26, CDK5, CDKN1A, CENPM, CENPW, CERCAM,
CHCHD1, CHCHD2, CHCHD2P9, CHCHD5, CHMP2A, CISD3, CITED4, CLU, CMC2, CNFN, CNIH2, COA3, COA5, COL5A1, COMMD1, COMMD4, COMMD5, COMMD6, COPS9, COQ4, COX14, COX16, COX17, COX4I1, COX5B,
COX6B1, COX6C, COX7A2, COX7A2P2, COX7B, COX7C, CRIP2, CRYL1, CST3, CTXN1, CUEDC2, CUTA, CUTC, CYBA, CYSRT1, DBI, DBNL, DDB2, DGCR6, DGCR6L, DGUOK, DMAC1, DNAJC17, DNLZ, DNPH1,
DPCD, DPF1, DPM1, DPM2, DPM3, DPY30, DPYSL2, DRAP1, DYNC2I2, DYNLL1, DYNLT2B, EBPL, EFNA5, EGFL7, EIF3K, EIF5B, ELOB, EMP3, ENDOV, ETFB, EVA1B, FAABTP, FAAP24, FAHD1, FAM133A,
FAM133B, FAM174A, FAM174C, FAM24A, FAM24B, FAM32A, FASTKD3, FAU, FBXL15, FBXO4, FCGRT, FDXR, FIS1, FMC1, FMC1-LUC7L2, FN1, FRG1, FSCN1, FUNDC1, FUOM, GADD45GIP1, GALK1, GGCT, GINS2, GIPC1,
GLIPR2, GNAI1, GNAI2, GNG10, GNG11, GP1BB, GSTK1, GSTO1, GSTZ1, H1-2, H2AC4, H2AC8, H2BC13, HAUS4, HAUS8, HCFC1R1, HDDC3, HEBP1, HES6, HINT1, HINT2, HMGB1, HMGN3, HMOX2, HOXB7,
HOXC8, HSD17B1, HSD17B10, HSPB1, HSPE1, ID1, ID3, IER3, IER5L, IFI27, IFI27L1, IFI27L2, IFITM1, IFITM3, IGFBP7, IGFLR1, INAFM1, ISYNA1, ITM2C, JMJD8, JOSD2, JUNB, KLC3, KLHDC9, KRCC1,
KRT17, KRT19, KRT8, LAMTOR2, LAMTOR4, LBH, LIMD2, LMF1, LSM4, LSM5, LSM7, LUC7L3, MAPK11, MCRIP2, MDP1, MED10, MED11, MED4, MEIS3, MEIS3P1, MEIS3P2, METRN, METRNL, MGMT, MICA,
MICB, MICOS10, MICOS10-NBL1, MICOS13, MIEN1, MIMS2, MPG, MPHOSPH8, MRPL12, MRPL13, MRPL14, MRPL20, MRPL23, MRPL27, MRPL28, MRPL36, MRPL41, MRPL51, MRPL53, MRPL54, MRPL57, MRPS17, MRPS18A, MRPS24, MRPS34,
MRPS6, MT1X, MT2A, MTERF2, MYL12A, MYL12B, MYL6, MZT2A, MZT2B, NAPRT, NAT14, NBL1, NDUFA11, NDUFA13, NDUFA2, NDUFA7, NDUFA8, NDUFAB1, NDUFAF1, NDUFAF2, NDUFAF8, NDUFB1, NDUFB10, NDUFB2, NDUFB3,
NDUFB5, NDUFB7, NDUFB8, NDUFB9, NDUFC2, NDUFC2-KCTD14, NDUFS4, NDUFS5, NDUFS6, NDUFV2, NEDD8, NHLH2, NHP2, NME1, NME3, NOPCHAP1, NR2C2AP, NRARP, NRTN, NSMCE1, NT5C, NTAN1, NTHL1, NUDCD2, NUDT1,
NUDT22, NUDT8, NXPH4, OCEL1, OCIAD2, OGFR, ORMDL2, OST4, OXLD1, P4HTM, PACSIN3, PAM16, PCDHGC3, PDCD6, PDGFA, PET100, PFDN5, PFN1, PHPT1, PIERCE1, PIN1, PIN4, PITX1, PLEKHJ1, PLK2,
PLSCR3, PMEPA1, PMM1, PNKD, POLD4, POLR2G, POLR2I, POLR2L, POLR3K, POMP, POP4, PPIA, PPIC, PPIG, PRDX5, PRR13, PRR7, PSMA2, PSMA3, PSMA7, PSMB1, PSMB10, PSMC1, PSMD1, PSME1,
PSME2, PSMG2, PSMG3, PTGR1, PTMS, PTRH1, PTTG1, PTTG2, PTTG3P, PYM1, QPCT, RAB34, RAB4B, RAB9A, RABAC1, RAC1, RAD51C, RALBP1, RAMP1, RANGRF, RASSF7, RBIS, RDM1, REEP2, RETREG1,
RMI2, RNASEH2A, RNASEK, RNF145, ROMO1, RPA3, RPL17, RPL21, RPL23A, RPL26, RPL26L1, RPL31, RPL34, RPL36, RPL36A, RPL37, RPL37A, RPL37AP8, RPL38, RPL9, RPLP2, RPS10, RPS13, RPS14, RPS16,
RPS19, RPS20, RPS21, RPS23, RPS26, RPS26P11, RPS27A, RPS27L, RPS28, RPS5, RWDD1, S100A10, S100A11, S100A13, S100A16, S100A4, SAP18, SAT1, SAT2, SCAND1, SCRN2, SDC2, SDF2, SDHAF4, SDSL,
SELENOH, SELENOM, SELENOW, SERF2, SERPINE2, SERTAD1, SFN, SKP1, SLC25A1, SLC39A4, SMIM11, SMIM26, SMIM29, SMIM7, SMS, SNF8, SNRNP25, SNRPB2, SNRPD2, SNX11, SOD1, SOX18, SPRYD4, SRA1, SREK1IP1,
SS18L2, STMN3, STUB1, STYXL1, SUB1, SULT1A1, SULT1A2, SULT1A3, SULT1A4, SUMF1, SURF1, SWI5, SYCE1L, TAF11, TAGLN, TAP1, TAPBP, TAX1BP3, TBCA, TCEA2, TFAP2C, TIMM10, TIMM13, TK1, TLE5,
TMA7, TMA7B, TMEM141, TMEM14A, TMEM160, TMEM186, TMEM205, TMEM208, TMEM219, TMEM256, TMEM54, TMEM60, TMEM9B, TMSB10, TMSB15A, TMSB4X, TOMM5, TOMM7, TOX2, TP53I13, TPM1, TRAPPC2L, TRIAP1, TRIM21, TSC22D1,
TSPAN4, TSR3, TST, TTF1, TUBA1A, TXN, TXNDC17, UBA52, UBL5, UPF3A, UQCC3, UQCC5, UQCR11, UQCRQ, URM1, VAMP8, VAX1, VAX2, VCAN, WDR83, YIPF1, YWHAB, ZCRB1, ZDHHC12, ZDHHC24,
ZFAND2B, ZFTRAF1, ZMAT2, ZMAT5, ZNF428, ZNF688, ZSCAN18
